GO term: aggrephagy
Species: Dictyostelium discoideum
Database: Gene Ontology annotations
Description: The selective degradation of protein aggregates by macroautophagy.
Identifier: GO:0035973
Parent terms: is a macroautophagy
Aspect: biological process
Evidence codes: IBA biological aspect of ancestor

Genes annotated directly: involved in, IBA (4):
- atg5 (autophagy protein 5)
- DDB_G0283753 (hypothetical protein)
- atg4-2 (autophagy protein 4)
- atg4-1 (autophagy protein 4)
